Organism: Rattus norvegicus
Source: Gene Ontology annotations
Aspect: biological process
Evidence codes: IDA direct assay; IEA electronic annotation; IEP expression pattern; ISO sequence orthology; ISS sequence or structural similarity

Genes annotated directly (12):
- Crebl2 (cAMP responsive element binding protein-like 2): involved in, ISS; ISO
- Sirt4 (sirtuin 4): involved in, IEA; ISO
- Creb1 (cAMP responsive element binding protein 1): involved in, ISS; IEA; ISO
- Dbi (diazepam binding inhibitor, acyl-CoA binding protein): involved in, IDA PMID:11485163
- Hsd17b13 (hydroxysteroid (17-beta) dehydrogenase 13): acts upstream of or within, ISO
- Nt5e (5' nucleotidase, ecto): involved in, IEP PMID:21372807
- Mtor (mechanistic target of rapamycin kinase): involved in, ISS; ISO
- Ccdc3 (coiled-coil domain containing 3): acts upstream of or within, ISO
- Akt1 (AKT serine/threonine kinase 1): involved in, ISS; ISO
- Tcf7l2 (transcription factor 7 like 2): acts upstream of or within, ISO
- Fam120a (family with sequence similarity 120 member A): involved in, IEA; ISO
- Ppara (peroxisome proliferator activated receptor alpha): involved in, IEA; ISO

Genes annotated directly: involved in, ISO (9):
Mlxipl, Nr1h3, Srsf1, Abhd6, Zbtb20, Sorbs1, Pck1, Apoe, Srebf1

Further genes annotated to more specific terms (109):
Abcd1 Abcd2 Abcg1 Abcg4 Acsl3 Acsl5 Adgrf5 Adora2b Agt Anxa1 Apoa4 Apoa5 Apoc2 Apoc3 Avp Avpr1a Bmp6 Capn2 Ccn1 Cd74 Cga Chp1 Cnep1r1 Ctdnep1 Cyp17a1
Cyp7a1 Dab2 Dgat1 Dgat2 Dgkh Edn1 Edn2 Elovl5 Enpp7 Erbb4 Fdps Fgf1 Fshb Gh1 Gnai1 Gpam Gpihbp1 Gpld1 Hnf4a Htr2a Htr2b Htr2c Ifng Igf1 Igf1r
Igf2 Il1a Il1b Ins2 Kat2b Kat5 Ldlr Lpgat1 Mapk1 Mapk9 Mbtps2 Mc2r Mfsd2a Mid1ip1 Mir182 Mir96 Npy1r Nr1d1 Nr1h2 Nr1h4 Nr5a2 Paqr3 Pc Pitpnm1 Pitpnm2
Pla2g3 Pla2g4a Pla2g6 Plaa Plch2 Plin5 Pomc Por Pparg Ppargc1a Prkaca Prkcd Ptgs2 Qki Rab38 Rdh10 Rdh16 Rgn Scap Scarb1 Scp2 Sec14l2 Sirt2 Sirt3 Slc27a1
Slc45a3 Smpd3 Sphk2 Srebf2 Star Stard4 Tnf Wnt4 Znf750

GO term: positive regulation of lipid biosynthetic process
Any process that activates or increases the frequency, rate or extent of the chemical reactions and pathways resulting in the formation of lipids.
Identifier: GO:0046889
Synonyms: positive regulation of lipid anabolism; positive regulation of lipid biosynthesis; positive regulation of lipid formation; positive regulation of lipid synthesis; positive regulation of lipogenesis; up regulation of lipid biosynthetic process
Parent terms: is a positive regulation of biosynthetic process; is a positive regulation of lipid metabolic process; is a regulation of lipid biosynthetic process
Regulates: positively regulates lipid biosynthetic process
Child terms with annotated genes: positive regulation of triglyceride biosynthetic process (19); positive regulation of steroid biosynthetic process (41); positive regulation of fatty acid biosynthetic process (34); positive regulation of phospholipid biosynthetic process (15); positive regulation of sphingolipid biosynthetic process (8); positive regulation of retinoic acid biosynthetic process (2)
